Gene list: TG(24:1(15Z)/o-18:0/20:3n6)
Species: Homo sapiens
Database: Harmonizome dataset HMDB Metabolites of Enzymes
Link: http://www.hmdb.ca/metabolites/HMDB52385
Set type: metabolite
Association: protein-metabolite associations by manual literature curation
Measurement: association by literature curation

Genes (34):
APOA1, APOA4, APOA5, APOB, APOC3, APOE, CD36, CEL, CES1, CETP, CPT1A, CPT1B, CPT2, DGAT1, DGAT2, LIPA, LIPC, LIPE, LIPF, LIPG, LPL, MGLL, MOGAT1, MOGAT2, MOGAT3,
MTTP, P4HB, PLB1, PNLIP, PNLIPRP1, PNLIPRP2, PNPLA3, PNPLA4, SLC27A1
